Gene signatures from one study
Organism: Homo sapiens
Source: MSigDB 2026.2.Hs, chemical and genetic perturbations

16 genes: ACP2, MAP2K5, ARRDC3, CCPG1, MPC1, SLC31A2, TIFA, FIGN, FNDC3A, AKAP19, SERPINI1, DISP1, MINDY1, RAB3D, AQP3, RAB26
These are: Genes up-regulated in both AGS and HGC-27 cells (gastric cancer) by BHLHA15 transfection. Source: Table 1.
Set name: TIAN_BHLHA15_TARGETS

Publication: Tian X et al., PMID 20038531
Datasets: GSE16924
Abstract: Little is known about how differentiating cells reorganize their cellular structure to perform specialized physiological functions. MIST1, an evolutionarily conserved transcription factor, is required for the formation of large, specialized secretory vesicles in gastric zymogenic (chief) cells (ZCs) as they differentiate from their mucous neck cell progenitors. Here, we show that MIST1 binds to highly conserved CATATG E-boxes to directly activate transcription of 6 genes, including those encoding the small GTPases RAB26 and RAB3D. We next show that RAB26 and RAB3D expression is significantly downregulated in Mist1(-)(/)(-) ZCs, suggesting that MIST1 establishes large secretory granules by inducing RAB transcription. To test this hypothesis, we transfected human gastric cancer cell lines stably expressing MIST1 with red fluorescent protein (RFP)-tagged pepsinogen C, a key secretory product of ZCs. Those cells upregulate expression of RAB26 and RAB3D to form large secretory granules, whereas control, non-MIST1-expressing cells do not. Moreover, granule formation in MIST1-expressing cells requires RAB activity because treatment with a RAB prenylation inhibitor and transfection of dominant negative RAB26 abrogate granule formation. Together, our data establish the molecular process by which a transcription factor can directly induce fundamental cellular architecture changes by increasing transcription of specific cellular effectors that act to organize a unique subcellular compartment.
